Organism: Homo sapiens
Source: Harmonizome dataset TISSUES Text-mining Tissue Protein Expression Evidence Scores (part 1 of 3)
Set type: tissue
Association: protein-tissue associations from automated text-mining of biomedical literature
Measurement: association by text-mining

Genes (7365):
ESR1, ERBB2, TG, BRCA1, PTH, PGR, BRCA2, TP53, INS, ALB, TPO, CD4, EGFR, TRH, CALCA, TSHR, IGF1, CRP, RET, AKT1, CCND1, TNF, SERPINA7, SMUG1, LEP,
CDH1, ALPP, CSN1S1, IL6, ALPL, ALPG, THRB, PRL, CASP3, SLC5A5, PAX8, CD44, MEN1, TXNRD2, TGFB1, BAX, PTGS2, MMP9, CSN2, F2, HRAS, CD79A, ESR2, IL2, NOTCH1,
CASR, MUC1, KRT5, PTEN, SST, ACE, FN1, IL1B, ERBB3, NKX2-1, MMP2, PCNA, TRAC, POMC, SHBG, LALBA, THY1, TTR, SOD2, THRA, JUN, DNAH8, PLAT, VEGFA, CDKN1A,
AR, CTSD, SRC, MTOR, CD34, PLG, PLAU, PPARG, IGFBP3, CD5, PARP1, CDKN2A, PTHLH, THRSP, STAT3, CAT, LGALS3, ANXA5, AFP, ENO2, VDR, CDK2, F3, PIP, KRT7,
SLC16A2, ICAM1, IGF1R, HBA2, TYMS, BIRC5, TSHB, ACHE, FASN, PRLR, GCG, LCK, DIO2, NR3C1, TLR4, ABCB1, CD24, CYP1A1, ATM, PIK3CA, AHR, ACP3, TF, ERBB4, GPX1,
CHGA, BCL2L1, GNRH1, APOB, MPO, REN, MDM2, HBA1, AIRE, KRT20, FTL, FTH1, NOS2, GPX4, CCL2, SERPINE1, FOS, GPX5, PDPN, RB1, CYP1B1, CASP8, BCL2, DNTT, CDK4,
KNG1, SLC26A4, LPL, DIO1, KRT14, GOT2, NFKBIA, PTCH1, CHEK2, DECR1, TAC1, F8, LTF, FGF2, CASP9, IL1A, CDKN1B, APOE, ADA, GSTA1, GSTA2, FOXP3, GSTA4, CD68, B2M,
HIF1A, GSTA3, HLA-B, MGAM, LYZ, KLK3, GOT1, SERPINC1, KRAS, TSPO, TOP1, RASSF1, BGLAP, KRT8, FOXE1, CD48, ABCG2, NPPA, GLB1, ZNF135, PLA2G1B, NRAS, NCOA1, KRT19, HSP90AA1,
SLC5A8, STAT5A, RAG2, ATP12A, FASLG, ATP4A, SYP, TIMP1, BARD1, IFNA1, PALB2, CD6, MET, CXCL12, CDC73, TNFSF10, BCHE, NCOR1, WT1, CALM1, CALM3, HDAC9, CALM2, JAK2, EIF3A,
IL10, RAD51, CD69, DIO3, NOS3, ITGA2, VWF, AKR1B1, MMP11, MAPK8, PIK3C2A, RETN, CD86, DHFR, APOA1, CXCL8, ODC1, AMD1, CTSB, CCNB1, TLR2, MYC, IGF2, ITGAM, GHRH,
IL2RA, CTLA4, MKI67, PGRMC1, TBX1, HSPA4, ACTG1, NAMPT, CSF2, STAT1, TFF1, FLNC, GAPDH, ACTB, SLC2A1, CRPPA, TOP2A, CAV1, GH1, PTPRC, TERT, INSR, FGF1, RNASEH2A, AREG,
FOXN1, ZHX2, IL4, NF1, COG2, VCAM1, AVP, LPO, MMP8, HMOX1, FGF23, PTPN11, BCL2L11, MMP1, EPCAM, EDN1, NMU, MAPK3, RARS1, MB, RAC1, GHRL, NCAM1, CHST14, GSTP1,
HSD17B1, RAC3, H3-3B, H3-3A, NOTUM, H3-7, VEGFC, GRP, TIMP2, GAST, MIB1, FLT1, GNAS, SPP1, LPA, GATA3, FOXA1, SDHD, MMP14, RPS6KB1, MFGE8, NPS, H2AX, FGFR2, PKM,
IYD, SELENOS, NT5E, GGT1, HSD17B1P1, TNFRSF11B, RAG1, NPY, SELP, IRS1, NFATC1, MYD88, HEATR6, FHIT, CASP7, SDHB, CA9, G6PD, MYH6, HLA-C, YBX1, STS, PRSS3, CD40, MSLN,
SLC6A7, CBS, TEF, CD19, PPARA, HLA-A, PTPN12, MMP3, IL7, MLH1, CREB1, TFRC, PRTN3, APOLD1, PTPRD, CD7, CTSK, GRB2, CALB2, UCP1, ALK, MSH2, SMAD3, IGFBP1, GPER1,
HMGB1, IGFBP5, HPR, KLHL27, CDH2, SELE, ZEB1, NGF, LEPR, GRB7, GHR, ARSH, HDAC1, MIR21, MGP, RAD51C, TNC, SMAD2, GUSB, TXN, CARD17P, CS, SEBOX, EIF2AK3, LGALS4,
VIP, HK1, RDH11, PER1, LIF, SULT2A1, MAPK14, HLA-DRB1, CDK1, XIAP, EDNRA, EZH2, UGT1A1, F5, CSH2, IGHV3-30, EPO, SELL, TNNT2, EMSY, CD8B, SERPINB1, CTSS, CSH1, TNFRSF1B,
BECN1, IGFBP2, CRH, TGFB2, ASRGL1, PIDD1, PYGM, TNFRSF1A, HP, PRRC2A, PTGER4, MMP7, KDR, PTPN3, NME2, CSN3, HMGA2, SREBF1, TNFSF11, RFXANK, CXCL10, KRT18, PPIG, GREB1, SULT1E1,
ACACA, CTNNB1, REL, SEM1, CXCR4, PTK6, TTN, PFKM, LOX, FGFR1, FSCN1, PROS1, CDC42, KL, SFN, EIF4E, NME1-NME2, PITX1, EIF4EBP1, S100A4, CDK6, DUOX2, TNS1, RXRA, TH,
TRAF6, TMPO, ZBTB7B, TPCN1, MTHFR, ETV4, ADCY2, B3GAT1, GPR176, CCND3, TYRO3, IL7R, GCM2, IFNA2, STAT5B, MLX, SARS1, SLC5A7, SCN10A, FBXO17, ESRRA, NOTCH4, TPM1, UGT1A5, SERPING1,
SYK, DLL1, PAK1, PRKDC, LARS1, F7, TES, UGT1A8, SDHC, TYMP, FLNA, TSKU, SCD, CCL25, CHEK1, UGT1A10, UGT1A7, DNMT1, UGT1A9, SKP2, PKLR, CCND2, UGT1A4, EGR1, C5AR1,
PRKN, SERPINA12, CALCR, WWOX, MIR221, HSPD1, SERPIND1, CCNE1, THBS1, HGF, PYGL, PXN, AKT2, AIFM1, IFNB1, SCGB2A2, PYGB, CSF1R, CP, PDGFB, TGFBR2, PCLAF, DNMT3B, ID1, EWSR1,
PTPN22, BRMS1, HNF4A, ELANE, FUT4, CYP27B1, ANXA2, SDC1, ANKRD11, BRMS1L, DMD, TWIST1, GSTM1, FYN, SCARB1, ETS1, DUOXA2, CD247, LGALS1, IL1RN, LAX1, STK11, MMD, CXCL1, SIRT1,
TLR9, AHSG, RELA, ITGAE, LIPE, TBX3, RARA, CD80, MMP13, SERPINF2, ANXA1, SMAD4, NQO1, SERPINB3, GADD45A, PPARGC1B, CCN2, MIF, CD3G, CD36, TK1, MUC2, FABP3, ALOX5, LDLR,
EPHA2, GSR, CTSC, PDGFRA, TXNL4B, SOCS3, TAP1, PRDX5, CDC25A, F9, PNP, KLK6, PROM1, IDH2, GJA1, CD3D, PELP1, MEFV, CSK, HSD17B2, ATP2C1, PDE8B, BSG, MNX1, DIRAS3,
ID3, PER2, KLK10, SULT1A1, MBP, SHH, FOSL1, CCR5, S100A7, CREBBP, HBEGF, NFAT5, UCP3, CD40LG, KIT, NTS, CSF3, CD99, ABCA1, TGM2, BMI1, RUNX3, UGT1A6, THBD, CCL3,
GC, SP1, ITGA4, ILK, MX1, ITGAL, MYOD1, MUC4, HSD11B1, FADD, CDC25C, XRCC6, PPP3R1, CCK, CDX2, CCR7, NTRK1, CTTN, ABCC1, DPYD, MPIG6B, IRF1, RPL29, CCL5, NCOA2,
CHRNA4, CBL, FGF7, PHB2, UCP2, LATS1, DUOX1, PTER, SAA1, CNTN5, TFPI, C3, WDFY2, MIR10B, FGD1, RARB, DCN, IMPACT, SERPINA1, CAPNS1, ELAVL1, RBP4, PNMA2, TRIM37, GET4,
MBTPS1, PLK1, SSTR2, CHKA, DACH1, MUC5B, HPSE, HSD17B6, ADRB3, CTRL, SCARB2, MMP10, SNCG, ABCC3, FRY, AVPR2, TBP, PGF, COMT, GPANK1, AQP1, CEBPD, ITGA2B, SFRP1, CMA1,
PAX2, TXNL1, PTGDS, ZNF217, TNNI3, COL18A1, GABARAP, KMT2A, TLR3, LAP3, CA1, LY96, OAT, H2AC18, H2AC19, BIRC3, KLK1, TGFB3, RELB, ELF5, H2AC20, SLC35A2, PLA2G2A, MAGED2, EXOSC10,
FOXM1, MTA1, RALA, BIRC2, CSF1, GFAP, MIR222, CCL13, MYOG, DIABLO, EDA, PIK3CG, CDAN1, CA2, AGT, NUCLEOLIN, AKR1C3, DDIT3, GSK3B, RPS6, ENO1, GGT2P, PRKAR1A, MAPT, CYP19A1,
CRYZ, CD2, TIMP3, APP, CYP1A2, SLC25A16, EZR, HAS1, LIG3, UGT1A3, CTSL, CCN5, APOD, TSG101, TFAP2A, GART, CLDN4, CAMP, MUCL1, SECISBP2, GDF15, SLCO1C1, ITLN1, LDHA, PTGS1,
CISH, MCRIP2, SRY, CAST, KLK5, NCOA3, CASP6, HDC, MCM8, PTPA, AZGP1, PRF1, KLF10, CD58, CD276, CLDN7, GRPR, CCR2, MAEA, AKT3, GAD2, HMGA1, HSD11B2, LCN2, PHB1,
MYB, VCL, PPT1, CCAR2, CD38, KITLG, NME1, GLS2, SPDEF, FOXO1, TJP1, MAP2, LYVE1, ADM, SATB1, CD59, DBH, BMP2, BRIP1, SERPINA6, PTGIR, CTCF, CCL21, DNASE1, MECOM,
MTDH, HSP90B1, PPM1D, SERPINB6, NRG1, IL5, SPHK1, PTTG1, ACLY, NMT1, NOTCH3, CST3, DPP4, CYP3A4, FLCN, AKR1C2, PDGFRB, GPX3, NPR1, PON1, CD1D, ID4, CYP2B6, GUCY2C, HOXA9,
CXCL9, STAT6, LBR, VAV1, SNAI1, NAPSA, WNT1, ITGB3, IRS2, HSD3B1, CALD1, KLKB1, F10, SPARC, NBPF10, MLANA, MAP2K1, BUB1B, TBK1, HOXA3, BCAR3, EMP1, CCDC6, LGALS7, TGFBR1,
MDH1, MUC21, TP63, GJB6, WNT5A, BCAR1, SERPINA4, AGR2, RAD50, IL3, HK2, SALL4, FBLL1, NF2, PHACTR1, CYP2D7, JAK1, HPGDS, AURKA, CD9, FABP4, CXCR2, RUNX2, PLIN1, ZEB2,
XRCC1, CYP2D6, ANO1, CNR1, IRF6, TUBA1A, JUND, MMP12, NRGN, IDH1, UIMC1, CXCL14, CARM1, ADIPOR1, PSMC6, CITED1, MDH2, XRCC3, FLNB, ADAM17, CD27, MSN, CEBPB, ITGB2, NFE2L2,
GLS, AURKB, SMAD7, FGFR3, PKN1, CD163, AXL, MSH6, MRAP, CXCR3, OXTR, FGF4, FGF3, JAG1, H4C13, KLF9, H4C16, GSN, GZMB, IL18, CEACAM6, CFH, MADCAM1, LTA, SDF4,
GSTT4, MAPK9, TRIM25, HMGCR, HDAC6, GSTT1, ADAT2, BDNF, SLC16A3, CASQ1, TGM4, ITGA6, CDKN1C, NDRG1, AGER, JAK3, POR, CLDN1, HAS2, GSTM2, H4C3, H4C2, H4C1, H4C6, H4C5,
H4C4, H4C12, H4C11, H4C9, H4C8, PTPN1, ALLC, H4C15, ELN, H4C14, LCP2, PTH1R, HSF1, CFTR, ITGA5, SOX2, CCN1, COL1A2, CR1, PTN, PPY, BCL6, CHRFAM7A, ATP2A2, MYH11,
PNPLA2, IFI30, RAC2, HIC1, GRN, CLDN3, ID2, S100A6, CD1A, CHAT, ATG5, DCSTAMP, NPPB, IGF2R, AMH, TOX3, BAG1, PIN1, FOLR2, MSTN, RUNX1, PPBP, CYTIP, PTPRJ, USF1,
KLF4, P4HB, ATF3, CALR, RBPJ, ENPP2, TCF12, LAT, TAGLN, CYGB, LONP1, HDAC3, FSCN3, MAF, MYLK, BMP4, TCF3, SLC17A5, FOLR1, ZNF703, GAA, ITGB4, ANK1, LEF1, ELF3,
DLK1, UGCG, CASP2, GLI1, HDAC2, WNT3A, SFTPD, S100P, PLN, LTBR, S100A9, PPARGC1A, SMPD1, CASQ2, CHMP2A, APOC3, SKP1, PDZD4, CADM1, MCM7, ALCAM, CENPB, C1QBP, KAT2B, WFDC2,
CD82, FSCN2, COPS5, B4GALT5, DAG1, CCN6, RAD51B, DNM2, SIX1, FBL, CORT, TOP3A, RBP1, S100A8, TFF3, BCL11B, XBP1, TACR1, MC4R, DICER1, FGFR4, TBX2, TICAM2, APAF1, WDR20,
FBN2, AKR1C1, BTC, MNT, NANOG, ERAS, CAPN2, GPI, IL17A, TRPV1, IARS1, CCNA2, RHAG, HLA-E, CD1C, PRSS16, HLA-DMA, PLCG1, PGLS, CLU, NDUFS7, PLIN2, TFAP2C, BRAF, ENG,
IFNG, NELFCD, OR10T2, VEGFD, NT5C, NUDT10, CFD, ANGPT2, FOXP2, CANX, LRP2, TPH1, NR1D1, ANGPTL4, FUT2, USF2, UBR5, ME1, MRE11, PTGES, HOXA5, FTO, EPOR, ETV3, OR4F29,
FOLH1, OCLN, DLL4, ADK, AAAS, GDNF, STX8, MRC1, MAP4, FCRL3, BCAS1, MTA3, MIR146A, TNFRSF11A, CD8A, A1BG, GAL, NR2F2, UBE2H, ETS2, DES, NDUFA5, PPARD, CD22, ACKR1,
NOTCH2NLA, SRSF1, RNF115, PPP1R12A, NOTCH2, HHEX, PTMS, ABCB6, LIG4, EBAG9, NEK2, MUC6, INPP4B, MED1, MYBPC1, NPPC, ING1, DUOXA1, G6PC1, GNA11, PMS2, ST14, SMARCA4, AMBP, MIR17,
RCC1, CEL, MUC16, APOA2, ST3GAL1, UBE2K, ADCYAP1, TYR, STC1, WNT10B, JMJD6, ABCG1, SDHA, ZBTB16, KNTC1, SHMT1, CETP, CCL4, FLT4, CILK1, TENM4, LRPAP1, MGAT5, AMIGO2, SFTPB,
HPX, AGTR1, KDM1A, TRAF4, IAPP, COX5A, LMNA, LMO2, TPT1, P2RX7, NR1I2, SAFB, KLK8, KRTAP1-3, RASGRP1, VIM, TMEM132D, BCR, ZFAT, GHSR, PI3, BNIP3, ANGPT1, CD55, CA4,
SLC16A4, LRP5, PLEK, EEF2, TNFSF13B, GAB2, KRT17, ATG7, CXCL2, PGK1, TFG, ME3, SNAI2, NLE1, VCAN, HOXA1, LGALS3BP, KRTAP1-1, PER3, LBP, IGLV2-14, FBXO32, CA12, GREM2, HAND1,
CYCS, ALDH1A1, HBB, ITK, E2F4, HNMT, WSB1, CEACAM1, NR3C2, IRF3, DVL1, COPA, NPM1, SLC2A12, GNA15, NRIP1, DAPK1, CTNND1, WWP1, ACKR5, PRNP, CYP7A1, NOVA2, FANCD2, IKBKB,
ITGB1, MME, GJB2, LHCGR, ADIPOR2, TMEM11, AK6, CYP24A1, AXIN1, CDA, IDO1, AGO2, IRAK1, CD46, FEN1, YY1, TPD52, PRIMA1, FGF10, ELP1, BMP7, SSTR5, CCR1, HPGD, UBE2C,
RXRB, FUS, F2R, ACOT13, SCGB1D2, IVL, TFAM, MID2, DCK, SIRPA, KCNK9, CASP10, PLD2, PYY, HSPG2, PTS, NBL1, SMARCA2, RYR1, NFIB, DAXX, BCO1, MCAM, EDNRB, DGAT1,
RXRG, SOCS1, CUL4A, ADRB2, RNASE1, MEGF6, EEF1A1, KEAP1, CA3, TSC2, COL2A1, SP3, WIPF2, CDR2, RDX, TCF7, RHOB, SDC2, PAX5, CX3CR1, SELPLG, PAF1, AGRP, LDHB, FPGS,
HMOX2, MMUT, SMO, SGK1, CLEC10A, TIMM13, HLA-G, APOH, ZNF350, LIG1, APOBEC3B, HSF4, CKM, PDCD4, IBSP, GPAT4, GLI2, TCF4, ERCC2, ANG, SPINK1, ARG1, CDKN2B, ARHGEF1, UMPS,
TAAR1, CUL1, WNT2, WNT7B, ATIC, FBXW7, CDC6, TLR7, LAMB2, RAP1A, CBLIF, RERG, F12, CLEC2A, EPHB4, ERCC1, PMM2, ME2, MVP, CDH13, BTK, TLR6, VCP, ESAM, MAP9,
SSTR1, TLR1, MAPK1, MAP1LC3B, HPRT1, AK5, ATP11A, STAB2, NRG2, CPB2, RPSA, SMPD2, FSHR, ARRB1, DLX4, MIER1, AMY2A, FBXL20, SERINC5, AOC3, NUMB, NEDD9, RECK, PAX9, MST1,
ADAM12, MIR210, ADGRE5, PNLIP, CCR4, PF4, UNG, BTNL2, PRDX2, TENM1, ALYREF, CABIN1, NAT1, KLF5, CD83, SCGB3A1, PDYN, RIPK1, LRP6, ELOVL2, FURIN, PCP2, OLR1, PAOX, SUMF2,
ARNT, TBX15, CST6, SULT2B1, CCNE2, KLK14, HSPB1, S100B, HTR3A, CDC25B, PAX1, RBBP8, HFE, PRDX1, NES, EIF3E, DHDH, SEPTIN9, HSPA9, HSPA8, PEBP1, TENM2, C19orf48P, LSP1, NHERF1,
CCL22, SCGB1A1, GGA1, CTSA, WEE1, KLF2, CDH5, EEF1A2, NR5A2, TNFRSF18, EFNB1, ERP29, PIK3CB, NRP1, ECM1, NFIC, PIGR, XDH, OR10K1, ERVW-1, IL15, GNRHR, ATP2A1, MDK, CXCL13,
HAMP, EGR3, SLCO4A1, HSPA1A, TRAF3, HNRNPC, PHGDH, RPS19, LPAR2, MDM4, PAEP, BTG2, LYN, NR1H4, REG3A, NOG, CD1B, APPL1, TGM1, PLEKHB1, SFRP2, HOXB13, MUSK, HNRNPL, MYF5,
BTN1A1, MYCL, STT3A, RRAS, NPSR1, MCAT, PLAUR, RNF112, EPHB6, FCGR1A, RAB3D, WNT10A, ANPEP, HPD, GPC3, CYP26A1, SERPINB5, OSM, LAMP1, PIGA, PVALB, TAL1, FKBP4, IL6R, TACC1,
MAP2K3, ADAMTS2, FBN1, ADO, STAT4, CDK7, PML, ALDH3A1, CRK, RRM1, NGFR, GIMAP5, CCL20, MIR203A, ST13, CCR3, ATF4, SRCIN1, PRMT2, H2BC7, H2BC4, ARID1A, PPIA, TIMP4, B3GAT2,
EHF, HUNK, EIF4G1, NR0B1, PCCA, MAP3K1, FRZB, NRG3, ASXL1, NR2F6, PGAM1, CXCL11, RRM2, KLK15, MIXL1, RAD21, SULT1B1, NTSR1, NR4A1, ACTA1, CDKN2C, MAP2K4, CD33, PPCS, KAT5,
ABHD16A, PDPK1, DPT, LY75, DCT, SMARCC1, APCS, NUMA1, GAS6, BMP6, NDUFS4, FOXC2, ADORA1, BCKDHA, APRT, ENDOG, TBXA2R, CYP2E1, STMN1, DLGAP4, ST8SIA2, CAPS, DKK1, PDZK1IP1, NCR3,
TIA1, NFIX, CLPS, HOXB3, LATS2, HBD, MIR145, GNB1, TPI1, SPAM1, CIITA, ADSL, EFNA1, STX2, MCM2, PBK, TCF7L2, NUPR1, PDE4A, SOX9, SMPD3, HAND2, AXIN2, BMP2K, ADAM28,
CARS1, ABCB4, CTCFL, REV3L, CRYAB, ABCC11, ATP2C2, MYF6, PAX3, CLEC3A, LXN, NEB, CAV2, GCH1, TSLP, CENPF, IGLV3-9, TOB1, SAA2, DAND5, AFF2, MS4A2, PFN1, KMT2B, CDH11,
SPG7, VIPR1, GDAP1, SLC30A4, SPTA1, ASPH, BIN1, SP6, L1CAM, MLN, CCNA1, KISS1, LCT, XPC, MTA2, RPTOR, DLC1, ASPN, NCOR2, GAS1, ACD, MTAP, MIR183, NOX1, SOCS2,
KCNAB2, H6PD, FAAH, KPNA1, TRIAP1, DMRTA1, SERPINH1, ARHGAP5, UBB, IL32, IGFBP7, SCGB1D1, SMARCE1, IHH, DDR1, BBC3, TRPC7, KLK11, PPP1CA, PSMB11, ARL17B, NBR2, HRH1, PRB3, HADH,
RNASEL, EML4, IFNA17, TP73, RARRES2, HADHA, MARS1, NR2C2, IL4I1, FGFBP1, SETD1A, GPX2, NFIA, NAA50, SMOX, EGLN2, LOXL2, MCM3, SPAG9, THEM5, TRHR, MCOLN1, FCGRT, TCHH, IL13,
RBFOX3, DAP, PLA2G7, FBLN1, CENPV, H2BC1, TRPS1, E2F3, TMPRSS4, RAB25, COLQ, MKKS, MTR, YWHAZ, HDAC7, CST4, RNASE3, FDPS, LY6E, FAXDC2, LIPC, DDX19B, CLEC2B, SNRNP70, CHGB,
IQGAP1, HLA-DQA1, SP100, UTRN, XPO1, ZFYVE9, MON1A, RYR3, POLI, NRF1, SLPI, APC, NOD2, TOPBP1, FGFRL1, NAT2, DDX21, TRIM44, SFTPC, IMMT, KLK2, PGAM2, DDX5, SIRT3, FGF21,
CYP4Z1, TKT, LVRN, COL6A1, FOXC1, KLK4, S100A2, MC1R, HTRA1, TMX2, DAB2, CCL19, H2BC26, TOP2B, H2BC18, CPB1, FCER1G, H2BC9, ST6GALNAC1, PRKAR2B, CARTPT, KCNMA1, EFS, RHOA, CD63,
H2BC5, ITGB8, BPGM, EP300, MLYCD, FOXP1, SELENOW, PAX7, VAV2, NAA10, NCAPD2, ST6GAL1, GLI3, LY9, SDHAF2, ARHGEF12, SLC39A6, ITGB7, RAD9A, ADAM10, TAT, MICA, ACSS2, BUB1, VEGFB,
TRHDE, FAM120A, GRAP2, FGF8, MMP25, UPP1, IFT122, LUM, TLX1, MGST1, RRBP1, UPRT, GPD2, TP53INP1, PRKAG3, HOXA10, CD53, RRAS2, MAGEA3, ATR, MALT1, GALNT3, ATF2, SNED1, MELK,
MAOA, ADRA1D, NAAA, RIPK4, GRB14, SUZ12, SRD5A2, B4GALNT2, NDUFS2, CUX1, PLA2G10, SRPX2, FOXO3, CCR6, FOSB, FAP, XYLT1, COL3A1, EFNB2, SLC30A2, TLR5, BANF1, MIR31, NME3, MITF,
TBX21, SELENOF, ALPI, SAFB2, TRERF1, OGG1, ADRB1, MGAT4C, CPA3, HDAC4, PEPD, PNPLA3, EVC, KLRB1, CTH, PTPN13, USP9X, FLT3, SLC16A10, CNOT2, CFLAR, FRS2, TFE3, CCNC, SRF,
CIB1, SLC25A19, GOLPH3, AMPH, NDUFAB1, DUSP6, HOXD10, SRI, BIK, OGT, CXCR5, KPNA2, GMPS, SPRY1, ITGB6, CFL1, DCXR, WNT6, RAPSN, SDCBP, NOB1, FST, DCTD, EXT1, PORCN,
SLC7A11, LMNB1, EIF2S1, SLC67A1, CRABP2, SGO1, LAD1, ICA1, LYL1, PTTG1IP, CAND2, HRH2, UBA52, EREG, CAPZB, SULT1A4, MACROH2A1, JUP, SIRT2, DPH1, FAT1, RB1CC1, PKD1P6, HPN, TXNIP,
LMO1, NR1I3, AHRR, SH2D1A, PRKD1, WRNIP1, CCL17, CHRM3, MRI1, CTBP1, GEN1, ST8SIA1, SPHK2, OR10K2, SGPL1, RPIA, TAF8, MMP17, GFER, DRD2, NR5A1, NPTN, HNRNPDL, MMP16, ERCC4,
TIAM1, BAP1, OR10R2, PIK3C3, ERN1, GALNS, IGLV2-8, EDN3, LEFTY1, HAS3, NME4, SLC2A2, SERPINB2, HOXD9, CDK11A, MAP3K5, MYBL2, HES5, E2F1, SREBF2, GATA4, CASP4, LCOR, NDRG2, SLC10A1,
ZYX, F2RL1, SULF2, ABL1, MN1, UBE2S, RO60, HNRNPA2B1, IFNA21, SIAH1, FLAD1, CAMK2G, AQP4, CREM, LIMK1, KLHL21, RAB1B, GHRHR, ADORA2A, PLA2G4A, TRPC6, ITGA3, NOX4, IGFBP4, CD74,
NR1H3, MLLT1, SOX4, EPB41, SQSTM1, FAU, ANTXR1, PRMT1, SPSB1, CA5B, P4HTM, LDHC, ESRRG, OPRM1, TGFA, IGFBP6, CD151, ADAM9, ABHD4, ELL, PYCR1, TXNRD1, CXCR1, TRIM21, KLRK1,
HSPA5, ARF3, ACTA2, INSL3, EEF1A1P6, FXYD5, NDUFB9, CNN1, ZNF35, MEOX2, MPZL2, NDUFA13, HEY1, BGN, UGT2B15, CYBA, PITX2, TNKS, ACAN, ALDH1A3, NMB, SLC3A2, GLCE, YES1, EOMES,
THADA, CACNA2D2, VHL, ACAP3, NLRP3, FLI1, NUMBL, HHAT, FOXO4, CALB1, ESPL1, CDIPT, IL11, EVL, PROP1, DDIT4, CD2BP2, POLK, ARHGAP1, CTSG, DSCR8, GLP1R, BBS2, RER1, BCL10,
CDSN, LPIN1, MT1E, CDCP1, CTSH, CYP2A6, FBLN5, USP20, RMI2, DDX17, DSP, NCOA4, HUS1, LIN9, SLC11A1, SRA1, ITGAV, MRPS7, GZMM, MIR26B, MFAP2, SH3KBP1, PIK3R1, MMP19, TPM2,
IGLV3-10, PABPC1, VLDLR, ENPP1, SAT1, ENGASE, GP2, SLC7A5, SAR1A, MYL2, GTF2B, QSOX1, SS18, COL1A1, LST1, HCK, ASPSCR1, SSTR3, SLC46A2, SCUBE2, AKTIP, PDGFD, PDZK1, ZNF77, UBE2B,
STC2, RPS6KA5, ECI1, PSG9, CXCL5, BCKDHB, CUL3, TNFRSF21, LZTS1, GP6, MAP3K8, DNMT3A, PPP2CA, TBCE, RICTOR, BNIP3L, RNF11, MYOCD, PTPN6, BCL2L12, BCAS3, NR2F1, C4A, ADIPOQ, SAG,
HLA-DOB, TBXAS1, PCGF2, ATF6, TREM1, CD226, TMEM127, AKAP9, EBF1, GIP, MGMT, SUMO4, PGD, STARD13, MT1G, CGB3, ORAI1, IGHV1-2, AQP2, ROBO1, PSME3, CYP2C9, CGB8, KIF14, NDUFS3,
S100A14, LSS, IFT80, HDAC11, PIAS3, MRO, ZNF652, GPNMB, PDE5A, MERTK, DROSHA, PHC2, SH3BP5, CDR1, TLK2, CD3E, DPAGT1, RBL2, CYB5A, TRPV4, STIM1, PMS1, CPT1A, FOXD3, CYBB,
EPX, FGF19, RAP2B, CTNS, PSMA1, BHLHE40, KHDRBS1, MSX2, SSTR4, PHYH, AQP3, ATP1A1, TRIP11, TCN2, RPLP0, CEACAM5, GLUL, AKAP13, SLC6A1, SRGN, ST7, CRKL, CD52, ABRA, ERC1,
ZC3H12D, RAD51D, VAPA, BOC, SFRP4, CIDEC, POT1, NUTM1, SDC4, MARK3, RTN4R, PARP2, NR0B2, PEG10, NCAPD3, FEV, CLDN6, TNFRSF10B, TRPM7, TYK2, PTAFR, RASD2, LYPLAL1, IGLL5, RIPK2,
RASA1, PKD1, PERP, NBPF1, TNFSF8, ACVR1B, CES1, ZBTB10, LIPG, TNFRSF14, PFN2, MIEN1, S100A11, PRSS21, DNASE1L3, CCNG1, POLD1, KLK13, IKBKG, PRDM2, HYAL1, GRHL1, COL14A1, HRK, MECP2,
EGR2, UHRF1, TCIM, PTPRG, GPHA2, NID1, NFKB1, GLO1, INSC, BPI, GSTM3, TBX5, MAP3K20, PLVAP, SHD, CCKBR, S1PR1, GRIK4, FXYD3, CDK12, CYP2A13, SUCLG2, SLC34A2, SET, RPL22,
XRCC2, NPHS1, CYLD, AKR1C4, CSTA, FADS1, ARG2, CSNK2A1, HSP90AB1, SHC2, ZBTB7A, SLC16A7, MRPL58, RORC, MRTFA, LMTK3, MIR27B, HYAL2, PIK3CD, SERPINB8, EMP2, GCK, CPEB1, RAMP3, RAPH1,
DCD, AGR3, SULF1, MTO1, VASP, UBE3A, ITIH5, INSIG1, KAT7, HSPB8, CBFA2T3, PGLYRP1, PC, NFKBIB, ASNS, WWTR1, TBX4, CRABP1, CD81, ARID4A, CACNA1B, RCAN2, MIR100, DUSP1, BBOX1,
IGF2BP1, RBM5, MRC2, ADSS2, CRX, TMSB10, RPS27A, BAGE2, FHL2, PDLIM7, PPP4C, TTK, SLA, CDC20, FXYD1, IL2RG, IDS, SCGB3A2, MYL12A, CGB7, TPX2, POU2F1, DUSP3, ANXA4, BMPR2,
M6PR, DGAT2, SELENBP1, CACNA1S, ARL15, MLXIPL, ANXA6, ARPP21, SIK1, ATAD2, SETD2, TRPV6, F11R, FGR, SLCO1B1, BAK1, TEK, CGB5, CAMK2B, EXTL3, ARHGAP18, PPID, FECH, ZFPM1, GGH,
CACYBP, CX3CL1, GCLC, THTPA, PHLDA1, TADA3, KRT15, ABCA3, CCNG2, CCL4L1, UXT, LMAN1, PNMT, GSS, GATA2, PIAS1, KISS1R, EIF3H, SEPTIN2, RHBDD2, HTR1A, PTPRF, STAR, CST7, CDC27,
ROS1, RAD52, VGF, MRPL39, ARRB2, H1-1, PSIP1, MYH4, RPS6KB2, GP5, HMBS, PSEN2, NEU2, UCK2, IL24, ERH, FHL1, WDHD1, PTBP1, STK3, KLK7, MAD2L1, JPT1, SMS, PAPPA,
INPP5D, AZU1, JAG2, DKK3, AIM2, MSMB, ARHGDIA, PRDX3, SLC25A43, JUNB, PFKFB3, MBL2, CRYM, RPL19, OTC, IL31RA, PIGY, CNTN3, P2RY2, ATP2B2, CFB, TNFRSF12A, ITPR1, ORAI3, UBC

Gene list: trunk
1: The human or animal body apart from the head and appendages. 2: The thorax of an insect. (BRENDA Tissue and Enzyme Source Ontology, BTO_0001493)
